Organism: Homo sapiens
Source: Probes & Drugs

Targets (4):
- F13A1 (coagulation factor XIII A chain): covalent; biochemical pActivity 7.41
- TGM1 (transglutaminase 1): biochemical pActivity 5.85
- TGM2 (transglutaminase 2): biochemical pActivity 6.75
- TGM3 (transglutaminase 3): covalent

Compound: PD139628
